MSX2 (msh homeobox 2)
Homo sapiens, ChEA3 tissue library, breast

Content: genes co-expressed with the factor in samples of this tissue

Co-expressed genes (300):
GID8, SLC9A2, TBC1D30, KRT18, BCAS3, SLC35A1, VAPB, SMARCD2, CDC50B, DYNLL2, EMP2, FOXA1, NCAM2, HNRNPF, PRMT6, ASCL2, BAG5, TFAP2C, CACNG4, ATMIN, DHX40, ENSA, FAM120AOS, ZMYND11, ZNF217,
UPK2, RNF114, SEPHS2, APPBP2, TM7SF2, RAE1, RPS6KB1, TBX2, ZBTB42, GSE1, JPT2, TLK2, SMIM14, KRT8, TRIM37, PCDHA11, ADRA2C, ATP9A, AAGAB, ADAMTS19, PSMD6, PFDN4, CERS2, GPR160, CEP15,
PPM1D, HEATR6, ISOC1, GRHL2, RAD23B, ATXN7L3B, NCOA3, NELFCD, PPP1R3D, ANXA9, MREG, PLEKHF2, MYO5C, ETFA, IREB2, RP3-382I10.7, TUBD1, SUPT4H1, GPD1L, TDH, FTSJ3, RAB22A, RTF2, CHURC1, NRCAM,
LRRC37A16P, CSDE1, COIL, SPTSSB, TOP2B, RNF223, FBP1, CXXC5, IDH2, RAB15, GOLGA5, CYB561, BCAS2, B3GALNT1, ALDH5A1, LRRC1, TDRKH, ZNRF1, FRAT2, CDYL2, HMGN1, TUBA5P, ZNF572, INTS2, GPR27,
H3-3B, BCAS1, WWOX, SKA2, STRBP, PPP2R5E, PRPF6, CCDC47, TSPYL1, PSPC1, BAMBI, SYNJ2BP, FAM174B, ACOT4, EPB41L5, PEX11A, USP32, ZNF48, SLC66A3, UPK3B, THOC7, MPP7, RMDN1, ZNF12, SKIC8,
ESRP2, SYNJ2BP-COX16, RBAK, BMP7, KRT19, VSIG10, NMD3, TAF7, ZNF138, MRFAP1L1, CDH1, CBFA2T3, CCDC170, MOAP1, HIPK1, SPOPL, RMND5B, NCBP2, GATA3, NOL11, RAB3D, MBTPS1, OSR2, RNF139, CSTF1,
ABAT, KDM5B, SETD3, GAPVD1, SLC44A1, C17orf58, HILPDA, ATP6V1G1, DSCAM, RBM8A, BOLA1, PRRT3, SMG8, ZNF687, USP7, DNAJC22, E2F6, SLC25A38, CBX2, DCAF7, RABGAP1, YTHDF1, TMEM150C, UBFD1, SDHAP3,
FAM217B, MB21D2, LSM14B, EIF4B, CPT1A, ALKBH1, EPM2AIP1, AMZ1, TMED10, RGS9BP, SHROOM2, SIKE1, USP10, DCAF11, SAMD15, CPNE3, DCP2, STARD10, NFYB, TAF11, KLHL12, AP1G1, CALM1, LYSET, DOLPP1,
ZBTB26, VPS72, TACO1, ERI2, CLTC, ANGEL1, SUMO3, VIPAS39, EEF1A2, AP1M2, KRT18P28, PSMC1, DLX3, TRIQK, AGGF1, ADGRG6, TRAFD1, TYW2, PPP1R15B, CFAP206, RPS14, IST1, MAGEF1, P2RY2, MRPL10,
SYTL2, LPCAT1, MED13, LEO1, HOXC13, ERBB3, CHD6, DCLRE1B, FLVCR2, KLHL36, BRIP1, VTI1B, CLIC3, GTF2IP4, TMED8, ZSWIM5, LMBR1, SNX4, ZNF512B, FBXO21, GSKIP, KLHDC2, NRAS, HMCES, NUDT12,
CBX8, PLS1, NBN, TRPM7, THEM6, HDDC3, UBE4A, AC240274.1, HENMT1, MKS1, PRELID3B, KMT5B, EPCAM, SETDB1, FTCDNL1, TBK1, SLC38A1, ZMYND8, KIF22, PARD6B, FYTTD1, NEBL, MDH2, RP11-43F13.1, SLC24A3,
METRNL, GSPT1, ZFP1, NIPSNAP1, TMEM106C, TMBIM6, DCDC2, REEP5, ARPP19, PKP4, PCYT1A, MARVELD3, CAND1, AKT1, INHBB, GNPNAT1, UQCC4, GPHRB, TTC39A, PPM1H, ZFP62, ZMAT2, SPPL2A, APH1A, PPM1A
